negative regulation of oxidative phosphorylation (GO:0090324)
Homo sapiens, miEAA, GO Annotations indirect mature

microRNAs (164):
hsa-miR-193a-3p, hsa-miR-3929, hsa-miR-4257, hsa-miR-369-3p, hsa-miR-4774-3p, hsa-miR-4733-5p, hsa-miR-548h-5p, hsa-miR-4438, hsa-miR-548j-5p, hsa-miR-338-5p, hsa-miR-6720-5p, hsa-miR-3927-3p, hsa-miR-26b-5p, hsa-miR-4678, hsa-let-7b-5p, hsa-miR-6894-3p, hsa-miR-5007-5p, hsa-miR-8062, hsa-miR-195-3p, hsa-miR-98-5p, hsa-miR-3692-3p, hsa-miR-548ar-5p, hsa-miR-661, hsa-miR-8485, hsa-miR-18a-3p,
hsa-miR-483-3p, hsa-miR-26a-5p, hsa-miR-196b-5p, hsa-miR-6811-3p, hsa-miR-3129-3p, hsa-miR-499b-3p, hsa-miR-4704-5p, hsa-miR-548s, hsa-miR-548n, hsa-miR-320a-3p, hsa-miR-1297, hsa-miR-4477a, hsa-miR-5196-3p, hsa-miR-5692c, hsa-miR-548w, hsa-miR-6881-3p, hsa-miR-1976, hsa-miR-409-3p, hsa-miR-548av-5p, hsa-miR-4279, hsa-miR-1285-3p, hsa-miR-548b-5p, hsa-miR-155-5p, hsa-miR-27a-3p, hsa-let-7c-5p,
hsa-miR-4500, hsa-miR-4643, hsa-miR-4433a-3p, hsa-miR-4695-3p, hsa-miR-485-5p, hsa-miR-548ay-5p, hsa-miR-6727-3p, hsa-miR-660-3p, hsa-miR-4476, hsa-miR-548bb-5p, hsa-miR-374b-5p, hsa-miR-766-5p, hsa-miR-4763-5p, hsa-miR-4478, hsa-miR-6513-3p, hsa-miR-548ak, hsa-miR-548ab, hsa-let-7i-5p, hsa-miR-766-3p, hsa-let-7a-5p, hsa-miR-548k, hsa-miR-625-5p, hsa-miR-548d-5p, hsa-miR-32-3p, hsa-miR-3163,
hsa-miR-191-3p, hsa-miR-24-3p, hsa-miR-6847-5p, hsa-miR-548as-5p, hsa-miR-6884-5p, hsa-miR-548i, hsa-miR-548au-5p, hsa-miR-7-5p, hsa-miR-124-3p, hsa-miR-548aq-5p, hsa-miR-559, hsa-miR-615-3p, hsa-miR-6860, hsa-miR-16-2-3p, hsa-miR-130b-5p, hsa-miR-153-5p, hsa-miR-33a-3p, hsa-miR-4252, hsa-miR-6849-3p, hsa-miR-21-5p, hsa-miR-6787-3p, hsa-miR-548a-5p, hsa-miR-5692b, hsa-miR-548am-5p, hsa-miR-216a-3p,
hsa-miR-6512-3p, hsa-miR-1247-3p, hsa-let-7f-5p, hsa-miR-16-5p, hsa-miR-3529-5p, hsa-miR-877-3p, hsa-miR-939-3p, hsa-miR-202-3p, hsa-miR-4781-5p, hsa-miR-6847-3p, hsa-miR-3124-3p, hsa-miR-6734-3p, hsa-miR-379-5p, hsa-miR-4722-3p, hsa-miR-7977, hsa-miR-6778-3p, hsa-miR-6793-3p, hsa-miR-214-5p, hsa-miR-3190-5p, hsa-miR-3667-3p, hsa-miR-484, hsa-miR-548y, hsa-miR-6831-5p, hsa-let-7g-5p, hsa-miR-612,
hsa-miR-3156-5p, hsa-miR-4465, hsa-miR-3152-5p, hsa-miR-1-3p, hsa-miR-4451, hsa-miR-27b-3p, hsa-miR-513a-5p, hsa-miR-374a-5p, hsa-miR-4458, hsa-miR-548o-5p, hsa-miR-5583-5p, hsa-miR-4795-3p, hsa-miR-548ad-5p, hsa-miR-3681-3p, hsa-miR-665, hsa-miR-3942-3p, hsa-miR-193b-3p, hsa-miR-383-3p, hsa-miR-129-5p, hsa-miR-646, hsa-miR-5193, hsa-miR-1322, hsa-miR-3926, hsa-miR-8054, hsa-miR-548l,
hsa-miR-128-3p, hsa-miR-126-5p, hsa-miR-548c-5p, hsa-miR-4284, hsa-miR-548ap-5p, hsa-miR-3187-5p, hsa-let-7d-5p, hsa-miR-6876-5p, hsa-miR-499a-3p, hsa-miR-5189-5p, hsa-let-7e-5p, hsa-miR-6747-3p, hsa-miR-548ae-5p, hsa-miR-6514-3p
